# Natural killer cell, Cardiac atrium

Organism: Homo sapiens
Source: CellMarker 2.0
Tissue: Cardiac atrium
Condition: normal

Marker genes (1):
- SLC3A2 (solute carrier family 3 member 2): reported as CD98; review (PMID 32403949)

Cell Ontology: CL:0000623
Papers: Transcriptional and Cellular Diversity of the Human Heart. Circulation 2020 (PMID 32403949)
